# One Carbon Metabolism(Homo sapiens)

Organism: Homo sapiens
Source: Harmonizome dataset WikiPathways Pathways
Set type: pathway

Genes (30):
- AMT (aminomethyltransferase)
- AHCYL2 (adenosylhomocysteinase like 2)
- AHCY (adenosylhomocysteinase)
- MTRR (5-methyltetrahydrofolate-homocysteine methyltransferase reductase)
- TCN2 (transcobalamin 2)
- ATIC (5-aminoimidazole-4-carboxamide ribonucleotide formyltransferase/IMP cyclohydrolase)
- MTHFR (methylenetetrahydrofolate reductase)
- BHMT (betaine--homocysteine S-methyltransferase)
- FOLH1 (folate hydrolase 1)
- MAT1A (methionine adenosyltransferase 1A)
- MTHFD1L (methylenetetrahydrofolate dehydrogenase (NADP+ dependent) 1 like)
- DHFR (dihydrofolate reductase)
- MTFMT (mitochondrial methionyl-tRNA formyltransferase)
- TYMS (thymidylate synthetase)
- DNMT3B (DNA methyltransferase 3 beta)
- ST20-MTHFS (ST20-MTHFS readthrough)
- DNMT3A (DNA methyltransferase 3 alpha)
- SHMT1 (serine hydroxymethyltransferase 1)
- MAT2B (methionine adenosyltransferase 2 non-catalytic beta subunit)
- GART (phosphoribosylglycinamide formyltransferase, phosphoribosylglycinamide synthetase, phosphoribosylaminoimidazole synthetase)
- SHMT2 (serine hydroxymethyltransferase 2)
- MTHFD1 (methylenetetrahydrofolate dehydrogenase, cyclohydrolase and formyltetrahydrofolate synthetase 1)
- DNMT1 (DNA methyltransferase 1)
- MTHFS (methenyltetrahydrofolate synthetase)
- FOLH1B (folate hydrolase 1B (pseudogene))
- MTHFD2 (methylenetetrahydrofolate dehydrogenase (NADP+ dependent) 2, methenyltetrahydrofolate cyclohydrolase)
- ALDH1L1 (aldehyde dehydrogenase 1 family member L1)
- LOC100996643 (methylenetetrahydrofolate dehydrogenase (NADP+ dependent) 1 like pseudogene)
- MTR (5-methyltetrahydrofolate-homocysteine methyltransferase)
- FTCD (formimidoyltransferase cyclodeaminase)

Link: http://www.wikipathways.org/instance/WP241_r83818
